# extracellular region (part 5 of 6)

Organism: Homo sapiens
Source: Gene Ontology annotations
Aspect: cellular component
Further genes annotated only to more specific terms: 1539
Evidence codes: EXP inferred from experiment; HDA high-throughput direct assay; IBA biological aspect of ancestor; IC inferred by curator; IDA direct assay; IEA electronic annotation; IGI genetic interaction; IMP mutant phenotype; IPI physical interaction; ISS sequence or structural similarity; NAS non-traceable author statement; TAS traceable author statement

The space external to the outermost structure of a cell. For cells without external protective or external encapsulating structures this refers to space outside of the plasma membrane. This term covers the host cell environment outside an intracellular parasite.

Genes annotated directly, continued:
- NECTIN4: located in, EXP PMID:15784625; IEA
- NENF: located in, IDA PMID:31536960; IEA
- NGF: is active in, IBA | located in, EXP PMID:20978020; TAS; IEA
- NINJ1: is active in, IDA PMID:32883094 | located in, IEA
- NLRP3: located in, EXP PMID:24952504; IEA
- NMI: located in, IDA PMID:29038465; IEA
- NMU: is active in, IDA PMID:12135370; IC PMID:15331768 | located in, TAS; IEA
- NODAL: is active in, IBA | located in, IDA PMID:21656830; IEA
- NOG: is active in, IBA | located in, TAS PMID:10080184; IDA PMID:11562478; IDA PMID:7666191; TAS; 1 more
- NOTCH2NLA: located in, EXP PMID:14673143; EXP PMID:29856954; TAS; IEA
- NOTCH2NLB: located in, IDA PMID:29856954; IDA PMID:29856955; TAS; IEA
- NOTCH2NLC (notch 2 N-terminal like C): located in, IDA PMID:29856954; EXP PMID:33693509; TAS; IEA
- NPC2: located in, EXP PMID:11125141; IMP PMID:15937921; EXP PMID:19723497; EXP PMID:21315718; 3 more
- NPNT: located in, IEA; ISS PMID:15754038
- NPPA: is active in, IBA | located in, NAS PMID:14718574; EXP PMID:15741263; EXP PMID:18835931; EXP PMID:2532366; 13 more
- NPPB: is active in, IBA | located in, TAS PMID:14960748; EXP PMID:17367664; EXP PMID:18466803; EXP PMID:1914098; 3 more
- NPPC: is active in, IDA PMID:1660465 | located in, TAS; IEA
- NPS: located in, TAS; IEA; ISS
- NPTX1: located in, EXP PMID:34788392; IEA
- NPVF: is active in, IDA PMID:11025660 | located in, IEA
- NPW: located in, EXP PMID:25326458; EXP PMID:36213313; EXP PMID:37453717; TAS; 1 more
- NPY (neuropeptide Y): is active in, IBA | located in, IDA PMID:7593641; TAS; IEA; ISS
- NRG1: is active in, IDA PMID:19632177; IDA PMID:28822966; IDA PMID:8702723; IBA | located in, IDA PMID:11389077; IDA PMID:12646923; NAS PMID:1348215; NAS PMID:1350381; 6 more
- NRG3: is active in, IDA PMID:12466964; IBA | located in, IDA PMID:12466964; NAS PMID:9275162; IEA
- NRG4: is active in, IEA | located in, TAS; IEA
- NRP1: located in, EXP PMID:10688880; HDA (part of colostrum) PMID:16502470; IDA PMID:34742300; IEA
- NRP2: located in, EXP PMID:11112349; IEA
- NRTN: is active in, IBA; IEA | located in, TAS; ISS; IEA
- NTF4: is active in, IBA | located in, EXP PMID:1742028; TAS; IEA
- NTN1: located in, IDA PMID:28945198; TAS; IEA
- NUCB1: located in, TAS PMID:1520323; HDA (part of colostrum) PMID:16502470; ISS; IEA
- NUCB2: located in, HDA (part of colostrum) PMID:16502470; TAS PMID:7811391; IEA
- OAS3 (2'-5'-oligoadenylate synthetase 3): located in, HDA (part of secretion of lacrimal gland) PMID:23580065
- ODAM: is active in, IBA | located in, IDA PMID:25911094; TAS; IEA
- OGN: located in, HDA (part of ascending aorta) PMID:20551380; HDA (part of saphenous vein) PMID:27068509; TAS
- OLFM2: is active in, IBA | located in, IDA PMID:21228389; IEA
- OLFM4: is active in, IBA | located in, HDA (part of colostrum) PMID:16502470; IMP PMID:16566923; IDA PMID:23922742; TAS; 1 more
- OOSP2: located in, EXP PMID:36042231; IEA
- OPRPN: is active in, IBA | located in, IDA PMID:17101991; HDA (part of secretion of lacrimal gland) PMID:22664934; HDA (part of secretion of lacrimal gland) PMID:23580065; IEA
- ORM1: is active in, IBA | located in, NAS PMID:14718574; HDA (part of colostrum) PMID:16502470; HDA (part of saphenous vein) PMID:27068509; HDA (part of atrium auricular region; part of myocardium of atrium) PMID:27559042; 4 more
- ORM2: is active in, IBA | located in, HDA (part of colostrum) PMID:16502470; HDA (part of atrium auricular region; part of myocardium of atrium) PMID:27559042; TAS PMID:2970990; IDA PMID:8774350; 2 more
- OSM: is active in, IC PMID:10997905 | located in, TAS PMID:2779549; TAS; IEA
- OSTF1: located in, HDA (part of saphenous vein) PMID:27068509; TAS
- OSTN: is active in, IDA PMID:27830782; IBA | located in, EXP PMID:14523025; IEA
- OXT: is active in, ISS; IBA | located in, TAS; IEA
- P4HB: located in, NAS PMID:14718574
- PAEP: located in, IDA PMID:12672671; EXP PMID:17192260; IPI PMID:25422905; IDA PMID:3667877; 1 more
- PAPPA: is active in, IBA | located in, IDA PMID:10077652; NAS PMID:10913121; TAS; IEA
- PATE2: is active in, IBA | located in, IDA PMID:18387948; IEA
- PATE4: located in, IDA PMID:18387948; IEA
- PCDH12: located in, EXP PMID:21402705; IEA
- PCDH15: located in, IDA PMID:16369489; IEA
- PCOLCE: located in, HDA (part of ascending aorta) PMID:20551380; HDA (part of saphenous vein) PMID:27068509; IEA
- PCSK1: is active in, IBA | located in, IDA PMID:8397508; IEA
- PCSK1N: is active in, IBA | located in, TAS PMID:10632593; IDA PMID:24102330; ISS; IEA
- PCSK2: is active in, IBA | located in, IDA PMID:28719828; IDA PMID:9020868; IEA
- PCSK5: located in, TAS; IEA; ISS PMID:8940009
- PCSK6: located in, IDA PMID:8906861; TAS; IEA
- PCSK9: is active in, IBA | located in, IDA PMID:12552133; IDA PMID:16912035; IDA PMID:17080197; TAS; 1 more
- PDE4C: located in, HDA (part of secretion of lacrimal gland) PMID:22664934
- PDGFA: is active in, IBA | located in, IDA PMID:3754619; TAS; IEA
- PDGFB: is active in, IBA | located in, NAS PMID:1661670; TAS; IEA
- PDGFC: is active in, IBA | located in, IDA PMID:10806482; EXP PMID:10858496; EXP PMID:11297552; EXP PMID:15061151; 4 more
- PDIA3: located in, IDA PMID:19995400
- PDIA4: located in, IDA PMID:19995400
- PDIA6: located in, IDA PMID:19995400
- PDZD2: located in, IEA; ISS PMID:12671685
- PDZD7 (PDZ domain containing 7): located in, HDA (part of secretion of lacrimal gland) PMID:22664934
- PEBP4: located in, EXP PMID:27033522; IEA
- PECAM1: located in, IDA PMID:9290466
- PENK: is active in, TAS PMID:36302898 | located in, TAS; ISS; IEA
- PF4 (platelet factor 4): is active in, IBA | located in, NAS PMID:14718574; EXP PMID:7644496; TAS; IEA
- PGC: is active in, IBA | located in, IDA (part of seminal fluid) PMID:12759353; TAS PMID:3335549; IEA
- PGK1: located in, IDA PMID:11130727
- PGLYRP1: is active in, IDA PMID:14585845; IDA PMID:25595774; IDA PMID:26654597; IBA | located in, NAS PMID:11461926; EXP PMID:16354652; TAS; IEA
- PGRMC1: located in, EXP PMID:36213313; EXP PMID:37453717; IEA
- PGRMC2: located in, EXP PMID:37453717; IEA
- PI15: is active in, IBA | located in, EXP PMID:8882727; IEA
- PI16: is active in, IBA | located in, EXP PMID:15344909; EXP PMID:17062675; EXP PMID:22171320; IEA
- PIBF1: located in, IDA PMID:14634107; EXP PMID:25218441; EXP PMID:3863495; IEA
- PIGR: located in, HDA (part of colostrum) PMID:16502470; EXP PMID:16543244; EXP PMID:19079336; HDA (part of secretion of lacrimal gland) PMID:22664934; 4 more
- PIP: is active in, IBA | located in, IDA (part of seminal fluid) PMID:10713110; IDA (part of seminal fluid) PMID:14638438; HDA (part of colostrum) PMID:16502470; IDA (part of seminal fluid) PMID:18930737; 5 more
- PKDCC: is active in, IBA | located in, IDA PMID:25171405; IEA
- PKHD1L1: located in, NAS PMID:12620974
- PLA2G10: located in, IDA PMID:21805676; TAS PMID:9188469; TAS; IEA
- PLA2G12A: located in, NAS PMID:11031251; TAS; IEA
- PLA2G15: is active in, IBA | located in, EXP PMID:10092508; IDA PMID:20410020; TAS; IEA
- PLA2G1B: located in, IDA (part of colonic mucosa) PMID:12860195; EXP PMID:19297324; IDA PMID:7060561; TAS; 1 more
- PLA2G2A: located in, IDA PMID:17069818; HDA (part of secretion of lacrimal gland) PMID:23580065; EXP PMID:2925608; EXP PMID:2925633; 3 more
- PLA2G2D: located in, TAS PMID:10455175; TAS; IEA
- PLA2G2E (phospholipase A2 group IIE): located in, TAS PMID:10681567; EXP PMID:11922621; TAS; IEA
- PLA2G2F: located in, NAS PMID:11112443; TAS; ISS; IEA
- PLA2G3: located in, TAS PMID:10713052; EXP PMID:12522102; TAS; IEA
- PLA2G4B: located in, TAS PMID:10085124
- PLA2G5: located in, TAS PMID:8300559; TAS; IEA
- PLA2G6: located in, IDA (part of seminal fluid) PMID:18714013
- PLA2R1: located in, NAS PMID:7721806; ISS; IEA
- PLAU: is active in, IBA | located in, IDA PMID:18835034; IDA PMID:24434139; TAS; IEA
- PLBD1: is active in, IBA | located in, IDA (part of sputum) PMID:25645918
- PLEKHH3: located in, HDA (part of secretion of lacrimal gland) PMID:22664934
- PLG: is active in, IDA PMID:14699093; IDA PMID:9171346; IBA | located in, IDA (part of blood plasma) PMID:14688145; HDA (part of colostrum) PMID:16502470; IDA (part of blood serum; part of saliva) PMID:17307854; IDA PMID:6216475; 3 more
- PLIN2: located in, TAS PMID:9003395
- PLOD3: located in, EXP PMID:21465473; ISS; IEA
- PLTP: is active in, IBA | located in, HDA (part of colostrum) PMID:16502470; IDA PMID:19321130; TAS PMID:7654777; TAS; 1 more
- PLXDC1: located in, NAS PMID:15574754; EXP PMID:25326458; EXP PMID:36213313; EXP PMID:37453717; 1 more
- PLXNB1: located in, EXP PMID:10520995; IEA
- PMCH: is active in, IDA PMID:15340116 | located in, NAS PMID:8326825; TAS; IEA
- PMCHL1: located in, NAS PMID:8326825
- PMEL: located in, EXP PMID:8179825; IEA
- PMPCA: located in, HDA (part of secretion of lacrimal gland) PMID:22664934
- PNLIP: is active in, IBA | located in, IDA PMID:25862608; TAS; IEA
- PNLIPRP1: located in, TAS PMID:1379598
- PNLIPRP2: is active in, IBA | located in, TAS PMID:1379598; IDA PMID:18702514; EXP PMID:19824014; TAS; 1 more
- PNOC: located in, TAS PMID:9521323; TAS; IEA
- PODN: is active in, IBA | located in, IDA PMID:15063725; HDA (part of ascending aorta) PMID:20551380
- PODXL: located in, HDA (part of colostrum) PMID:16502470
- POLGARF: located in, IDA PMID:32958672; IEA
- POMC: is active in, IC PMID:1325670; IC PMID:18231126; IC PMID:8392067; IC PMID:8396929; 2 more | located in, IDA PMID:9620771; TAS; IEA; ISS
- PON1: is active in, IBA | located in, NAS PMID:14718574; IDA PMID:7638166; TAS; IEA
- POP1: located in, HDA (part of secretion of lacrimal gland) PMID:22664934
- POSTN: located in, EXP PMID:18450759; EXP PMID:26273833; IEA
- POTEE: located in, HDA (part of secretion of lacrimal gland) PMID:22664934; HDA (part of secretion of lacrimal gland) PMID:23580065
- POTEF (POTE ankyrin domain family member F): located in, HDA (part of secretion of lacrimal gland) PMID:22664934; HDA (part of secretion of lacrimal gland) PMID:23580065
- POTEI: located in, HDA (part of secretion of lacrimal gland) PMID:22664934; HDA (part of secretion of lacrimal gland) PMID:23580065
- POTEJ: located in, HDA (part of secretion of lacrimal gland) PMID:22664934; HDA (part of secretion of lacrimal gland) PMID:23580065
- PPFIBP2: located in, HDA (part of secretion of lacrimal gland) PMID:22664934
- PPIA: located in, HDA (part of colostrum) PMID:16502470; IDA PMID:16527992; EXP PMID:33013867; TAS; 1 more
- PPT1: is active in, IBA | located in, EXP PMID:26731412; IDA PMID:8895569; ISS; IEA
- PPY: is active in, IBA | located in, EXP PMID:7493937; EXP PMID:7592911; EXP PMID:828120; TAS; 1 more
- PRADC1: located in, IDA PMID:15498570; IEA
- PRAP1: located in, EXP PMID:14583459; ISS; IEA
- PRB3 (proline rich protein BstNI subfamily 3): located in, NAS PMID:1894623; IEA
- PRB4: located in, NAS PMID:8373986; IEA
- PRCD: located in, IDA PMID:24992209
- PRDX1 (peroxiredoxin 1): located in, HDA (part of secretion of lacrimal gland) PMID:22664934; HDA (part of secretion of lacrimal gland) PMID:23580065; TAS
- PRDX5: located in, HDA (part of secretion of lacrimal gland) PMID:23580065
- PRDX6: located in, HDA (part of secretion of lacrimal gland) PMID:23580065; TAS
- PRELP (proline and arginine rich end leucine rich repeat protein): is active in, IBA | located in, HDA (part of saphenous vein) PMID:27068509; TAS
- PRG2: located in, EXP PMID:25326458; EXP PMID:36213313; EXP PMID:37453717; TAS PMID:8547309; 2 more
- PRG4: located in, EXP PMID:32144329; IEA
- PRH1: located in, TAS PMID:2993301; IEA
- PRKAG2: located in, HDA (part of secretion of lacrimal gland) PMID:22664934
- PRKAG3: located in, HDA (part of secretion of lacrimal gland) PMID:22664934
- PROC: is active in, IBA | located in, NAS PMID:14718574; EXP PMID:25618265; TAS; IEA
- PROK2: located in, TAS PMID:12466223; TAS; IEA
- PROM1: located in, HDA (part of colostrum) PMID:16502470
- PROS1: is active in, IBA | located in, IDA (part of blood plasma) PMID:14607961; NAS PMID:14718574; TAS; IEA
- PRR4 (proline rich 4): located in, HDA (part of secretion of lacrimal gland) PMID:22664934; HDA (part of secretion of lacrimal gland) PMID:23580065; TAS PMID:7544782; IEA
- PRSS1: is active in, IBA | located in, NAS PMID:14718574; TAS; IEA
- PRSS2: is active in, IBA | located in, IDA PMID:12731883; IMP PMID:16192646; TAS; IEA
- PRSS22 (serine protease 22): located in, IDA PMID:11602603; IEA
- PRSS3: is active in, IBA | located in, IDA PMID:6698368; TAS; IEA
- PRSS57 (serine protease 57): is active in, IBA | located in, IDA PMID:22474388; EXP PMID:23904161; IEA
- PRSS8: located in, TAS PMID:10077646; HDA (part of colostrum) PMID:16502470; IEA
- PRTG: located in, HDA (part of secretion of lacrimal gland) PMID:22664934
- PRTN3: is active in, IBA | located in, HDA (part of colostrum) PMID:16502470; EXP PMID:18462208; EXP PMID:28240246; TAS; 1 more
- PSAP: is active in, IBA | located in, IDA PMID:1454804; HDA (part of colostrum) PMID:16502470; HDA (part of ascending aorta) PMID:20551380; HDA (part of saphenous vein) PMID:27068509; 5 more
- PSG6: located in, NAS PMID:2271648; IEA
- PSPN: is active in, IDA PMID:9491986; IBA | located in, TAS; IEA
- PTEN: located in, EXP PMID:23744781; EXP PMID:24768297; IEA
- PTGDS: is active in, IBA | located in, IDA PMID:19878301; IDA PMID:7692978; IEA
- PTGFR: located in, IDA PMID:10575000
- PTH: is active in, IDA PMID:4509319; IDA PMID:7829495; IBA | located in, NAS PMID:14718574; TAS; IEA
- PTHLH: is active in, IBA | located in, EXP PMID:3616618; TAS PMID:8641188; TAS; IEA
- PTN: is active in, IBA | located in, TAS PMID:10706604; IDA PMID:1733956; EXP PMID:8241100; TAS; 1 more
- PTPRR: located in, HDA (part of secretion of lacrimal gland) PMID:22664934; EXP PMID:25326458; IEA
- PTX3: is active in, IBA | located in, TAS PMID:1429570; IDA PMID:23544079; TAS; IEA
- PVR: located in, TAS PMID:2170108; IEA
- PXDN: is active in, IBA | located in, IDA PMID:18929642; TAS; IEA
- PXDNL: is active in, IBA | located in, EXP PMID:24253521; ISS; IEA
- PYY: is active in, IDA PMID:3840109; IBA | located in, IDA PMID:3840109; TAS; IEA
- PZP (PZP alpha-2-macroglobulin like): is active in, IBA | located in, NAS PMID:14718574; IEA
- Q6ZS49: located in, HDA (part of secretion of lacrimal gland) PMID:22664934
- Q9UF83: located in, HDA (part of secretion of lacrimal gland) PMID:22664934
- QSOX1 (quiescin sulfhydryl oxidase 1): is active in, IBA | located in, IDA PMID:10708601; HDA (part of colostrum) PMID:16502470; EXP PMID:29757379; TAS; 1 more
- RAB11FIP4: located in, HDA (part of secretion of lacrimal gland) PMID:22664934
- RAET1G: is active in, IBA | located in, EXP PMID:19223974; TAS; IEA
- RALGAPA2: located in, HDA (part of secretion of lacrimal gland) PMID:22664934
- RARRES1: is active in, IBA | located in, EXP PMID:36213313; EXP PMID:37453717; IEA
- RARRES2: located in, IDA (produced by keratinocyte) PMID:23527010; TAS; ISS; IEA
- RBBP8NL: located in, HDA (part of secretion of lacrimal gland) PMID:22664934
- RBMX: located in, HDA (part of secretion of lacrimal gland) PMID:23580065
- RBP3: located in, IDA PMID:23486466; TAS
- RBP4 (retinol binding protein 4): is active in, IBA | located in, IDA PMID:12237133; IDA PMID:17003346; EXP PMID:2444024; IDA PMID:5132677; 4 more
- RDX: located in, HDA (part of colostrum) PMID:16502470
- REG3A: is active in, IDA (part of keratinocyte) PMID:22727489; IDA (part of keratinocyte) PMID:27830702; ISS (part of epithelial cell of lung); IBA; 1 more | located in, EXP PMID:1469087; TAS PMID:8997243; TAS; IEA
- REN: is active in, IDA PMID:12045255; IBA | located in, IDA PMID:12045255; IDA (part of blood plasma) PMID:26322847; TAS; IEA
- RFNG: located in, NAS PMID:10341080
- RNASE2: is active in, IBA | located in, TAS PMID:2734298; TAS
- RNASE3: is active in, IBA | located in, TAS PMID:10706854; IDA (part of colonic mucosa) PMID:12860195; TAS; IEA
- RNASE4: is active in, IBA | located in, IDA PMID:33818125; IDA PMID:3467790; IEA
- RNASE6: is active in, IBA | located in, IDA (produced by monocyte) PMID:25075772; TAS PMID:8836175; TAS; IEA
- RNASE7: is active in, IBA | located in, NAS PMID:12244054; IDA PMID:19641608; IDA (part of urine) PMID:23302724; IDA (part of urine) PMID:25075772; 2 more
- RNASET2: is active in, IBA | located in, EXP PMID:15809705; HDA (part of colostrum) PMID:16502470; IDA PMID:16620762; TAS PMID:9192857; 2 more
- RNLS: is active in, IBA | located in, IDA PMID:15841207; TAS; IEA
- RNPEP (arginyl aminopeptidase): is active in, IBA | located in, TAS PMID:10467730; HDA (part of saphenous vein) PMID:27068509; IEA; ISS PMID:9405297
- RPL39: located in, IDA (part of colonic mucosa) PMID:12860195
- RPS27A: located in, HDA (part of colostrum) PMID:16502470
- RS1: is active in, IBA | located in, TAS PMID:10915776; IDA PMID:19849666; EXP PMID:26812435; IEA
- RSPO1: is active in, IBA | located in, NAS PMID:24431302; EXP PMID:26764097; EXP PMID:27123103; TAS; 1 more
- RSPO2: is active in, IBA | located in, NAS PMID:24431302; TAS; ISS; IEA
- RSPO3: is active in, IBA | located in, NAS PMID:24431302; TAS; ISS; IEA
- RSPO4: is active in, IBA | located in, NAS PMID:24431302; TAS; IEA
- RTN3 (reticulon 3): located in, TAS PMID:10331947
- S100A10: located in, HDA (part of saphenous vein) PMID:27068509
- S100A11: located in, HDA (part of colostrum) PMID:16502470; HDA (part of secretion of lacrimal gland) PMID:23580065; HDA (part of saphenous vein) PMID:27068509; TAS
- S100A12: located in, TAS PMID:18443896; TAS; IEA
- S100A13: is active in, IBA | located in, IDA PMID:12746488; HDA (part of saphenous vein) PMID:27068509; IEA
- S100A16: is active in, IBA | located in, IDA PMID:21805676
- S100A4: located in, HDA (part of secretion of lacrimal gland) PMID:22664934; HDA (part of secretion of lacrimal gland) PMID:23580065; EXP PMID:26654597; HDA (part of saphenous vein) PMID:27068509; 2 more
- S100A6: located in, HDA (part of saphenous vein) PMID:27068509
- S100A7: located in, IDA PMID:11782356; IDA PMID:15568027; IDA PMID:21805676; TAS PMID:9693957; 2 more
- S100A7P3: located in, IDA PMID:21805676
- S100A8: located in, HDA (part of colostrum) PMID:16502470; IDA PMID:21805676; TAS PMID:22489132; HDA (part of secretion of lacrimal gland) PMID:22664934; 3 more
- S100A9: located in, HDA (part of colostrum) PMID:16502470; IDA PMID:21805676; TAS PMID:22489132; HDA (part of secretion of lacrimal gland) PMID:22664934; 4 more
- S100B: is active in, ISS; IBA; IEA | located in, TAS; ISS; IEA
- SAA1: located in, NAS PMID:14718574; NAS PMID:7516407; TAS; IEA
- SAA2: located in, IEA; ISS
- SAA4: located in, NAS PMID:14718574; IEA; ISS
- SAMD1: is active in, ISS | located in, EXP PMID:16159594; EXP PMID:34006929; IEA
- SCG2: is active in, IBA | located in, IDA PMID:9473216; IEA
- SCG3: located in, EXP PMID:12098761; EXP PMID:25326458; TAS; IEA
- SCGB1A1 (secretoglobin family 1A member 1): is active in, IBA | located in, IDA PMID:21805676; IEA
- SCGB1D1: is active in, IBA | located in, TAS PMID:10066439; HDA (part of secretion of lacrimal gland) PMID:22664934; HDA (part of secretion of lacrimal gland) PMID:23580065; IDA (part of secretion of lacrimal gland) PMID:9720917; 1 more
- SCGB1D2: is active in, IBA | located in, TAS PMID:10066439; HDA (part of colostrum) PMID:16502470; IEA
- SCGB2A1 (secretoglobin family 2A member 1): is active in, IBA | located in, IDA (part of secretion of lacrimal gland) PMID:16395610; IDA PMID:21805676; HDA (part of secretion of lacrimal gland) PMID:22664934; HDA (part of secretion of lacrimal gland) PMID:23580065; 2 more
- SCGB3A1: is active in, IBA | located in, IDA PMID:11481438; HDA (part of colostrum) PMID:16502470; IEA
- SCGB3A2 (secretoglobin family 3A member 2): is active in, IBA | located in, EXP PMID:12847263; TAS; IEA
- SCN1B: located in, EXP PMID:21994374; IEA
- SCRG1: located in, TAS PMID:9660755; IEA
- SCUBE1: is active in, IBA | located in, IDA PMID:12270931; EXP PMID:16753137; IEA
- SCUBE2: is active in, IDA PMID:19480626; IBA | located in, TAS; IEA
- SCUBE3: is active in, IBA | located in, EXP PMID:15234972; EXP PMID:33308444; IEA
- SDC1: located in, EXP PMID:9169435; IEA
- SDC4: located in, EXP PMID:9169435; IEA
- SDCBP (syndecan binding protein): located in, HDA (part of colostrum) PMID:16502470; TAS; IEA
- SECTM1: located in, TAS PMID:9480746; IEA
- SELE: is active in, IBA | located in, IDA PMID:9290466
- SELENBP1: located in, HDA (part of colostrum) PMID:16502470
- SELENOP: is active in, IBA | located in, NAS PMID:14718574; EXP PMID:8142465; TAS; IEA
- SELP: is active in, IBA | located in, IDA PMID:9290466
- SEMA3A: is active in, IBA | located in, TAS PMID:8269517; TAS; IEA
- SEMA3E: is active in, IBA | located in, TAS PMID:9515811; TAS; IEA
- SEMA3F: located in, TAS PMID:8786119; IEA
- SEMA4C: located in, HDA (part of secretion of lacrimal gland) PMID:22664934
- SEMA4D (semaphorin 4D): is active in, IBA | located in, IDA PMID:34742300; ISS; IEA
- SEMG1: is active in, IBA | located in, TAS (part of semen) PMID:1517240; IDA (part of seminal fluid) PMID:17567961; IDA PMID:18314226; IDA (part of seminal fluid) PMID:18714013; 5 more
- SEMG2: is active in, IBA | located in, TAS (part of semen) PMID:1517240; IDA (part of seminal fluid) PMID:18714013; IDA (part of semen) PMID:8665951; IDA (part of seminal fluid) PMID:8665956; 1 more
- SERPINA1: is active in, IBA | located in, NAS PMID:14718574; IMP PMID:16192646; HDA (part of colostrum) PMID:16502470; HDA (part of secretion of lacrimal gland) PMID:23580065; 4 more
- SERPINA3: is active in, IBA | located in, NAS PMID:14718574; HDA (part of colostrum) PMID:16502470; IDA (part of sputum) PMID:25645918; NAS PMID:8647626; 3 more
- SERPINA4 (serpin family A member 4): is active in, IBA | located in, HDA (part of ascending aorta) PMID:20551380; HDA (part of saphenous vein) PMID:27068509; TAS; IEA
- SERPINA5: is active in, IBA | located in, IDA PMID:10340997; TAS PMID:11120760; NAS PMID:14718574; IDA PMID:1725227; 4 more
- SERPINA6: is active in, IBA; IEA | located in, HDA (part of colostrum) PMID:16502470; TAS; IEA
- SERPINA7: is active in, IBA | located in, NAS PMID:14718574; TAS PMID:7499319; IEA
- SERPINB1: is active in, IBA | located in, HDA (part of colostrum) PMID:16502470; HDA (part of ascending aorta) PMID:20551380; HDA (part of secretion of lacrimal gland) PMID:22664934; HDA (part of secretion of lacrimal gland) PMID:23580065; 4 more
- SERPINB6: is active in, IBA | located in, HDA (part of saphenous vein) PMID:27068509; IEA
- SERPINB9: is active in, IBA | located in, IDA PMID:16267761; IEA
- SERPINC1: is active in, IBA | located in, NAS PMID:14718574; HDA (part of colostrum) PMID:16502470; IDA PMID:1695900; TAS; 1 more
- SERPIND1: is active in, IBA | located in, NAS PMID:14718574; HDA (part of saphenous vein) PMID:27068509; TAS; IEA
- SERPINE1: is active in, IBA | located in, IDA PMID:1695900; IDA PMID:18835034; EXP PMID:2430793; IDA PMID:9386191; 2 more
- SERPINE2: is active in, IBA | located in, IDA PMID:19855083; IDA PMID:3997857; TAS; IEA
- SERPINF1: is active in, IBA | located in, IDA PMID:12737624; HDA (part of ascending aorta) PMID:20551380; IEA
- SERPINF2: is active in, IBA | located in, NAS PMID:14718574; IDA PMID:6980881; TAS; IEA
- SERPING1: is active in, IBA | located in, NAS PMID:14718574; HDA (part of colostrum) PMID:16502470; EXP PMID:3756141; EXP PMID:6416294; 2 more
- SERPINI1: is active in, IBA | located in, IDA PMID:17040209; EXP PMID:25326458; IEA
- SFN: located in, TAS PMID:8515476; IEA
- SFRP1: is active in, IBA | located in, IDA PMID:10980594; IDA PMID:17500071; HDA (part of ascending aorta) PMID:20551380; IDA PMID:9192640; 2 more
- SFRP2: is active in, IBA | located in, IDA PMID:10980594; ISS; IEA
- SFRP4: is active in, IBA | located in, IDA PMID:14760084; IEA
- SFRP5: is active in, IBA | located in, TAS PMID:10072424; IEA
- SFTA3: located in, IDA PMID:24743970; IDA PMID:29955092; TAS; IEA
- SFTPA1: is active in, IBA | located in, EXP PMID:26792177; EXP PMID:32855221; TAS; IEA
- SFTPA2 (surfactant protein A2): is active in, IBA | located in, EXP PMID:26792177; EXP PMID:32855221; TAS; IEA
- SFTPD: is active in, IBA | located in, IDA PMID:19265061; TAS; IEA
- SH3BGRL: located in, HDA (part of secretion of lacrimal gland) PMID:23580065
- SHBG: is active in, IBA | located in, NAS PMID:14718574; IEA
- SHH: is active in, IDA PMID:35231446; IBA | located in, IDA PMID:19561609; EXP PMID:24342078; IDA PMID:24342078; TAS; 2 more
- SIAE: located in, HDA (part of colostrum) PMID:16502470
- SIL1: located in, HDA (part of colostrum) PMID:16502470
- SIPA1L3: located in, HDA (part of secretion of lacrimal gland) PMID:22664934
- SLIT1: is active in, IBA | located in, NAS PMID:9813312; IEA
- SLIT2 (slit guidance ligand 2): located in, IDA PMID:10102268; IDA PMID:16439689; IDA PMID:19005219; TAS; 1 more
- SLIT3: located in, IDA PMID:19741192; IEA
- SLITRK1: located in, EXP PMID:19640509; IEA
- SLPI: is active in, IBA | located in, IDA (part of seminal fluid) PMID:18714013; EXP PMID:2039600; EXP PMID:24352879; IDA PMID:3462719; 3 more
- SLURP1: located in, EXP PMID:14506129; NAS PMID:14721776; IDA PMID:25919322; EXP PMID:26905431; 2 more
- SLURP2: located in, IDA PMID:16575903; IEA
- SMARCA4 (SWI/SNF related BAF chromatin remodeling complex subunit ATPase 4): located in, HDA (part of secretion of lacrimal gland) PMID:22664934
- SMILR: located in, IDA (produced by vascular associated smooth muscle cell; existence overlaps inflammatory response; existence overlaps cell population proliferation) PMID:27052414
- SMOC2: is active in, IBA | located in, IDA PMID:16774925
- SMPD1: is active in, IDA PMID:33163980; IBA | located in, EXP PMID:12563314; IDA PMID:16787399; IDA PMID:17303575; IDA PMID:20530211; 8 more
- SMPDL3A: is active in, IDA PMID:28104755; IMP PMID:37890481; IBA | located in, IDA PMID:25288789; IMP PMID:26783088; IEA
- SMPDL3B: is active in, IBA | located in, HDA (part of colostrum) PMID:16502470; IEA
- SMR3A: is active in, IBA | located in, TAS PMID:9354371; IEA
- SMR3B: is active in, IBA | located in, TAS PMID:7982889; IEA
- SNCA (synuclein alpha): located in, IDA PMID:15863497; IDA PMID:24936070; TAS; IEA
- SOD1: located in, IDA PMID:9453566; TAS; IEA
- SOD3: colocalizes with, HDA (part of ascending aorta) PMID:20551380 | is active in, IDA PMID:31326693; IDA PMID:8546689; IDA PMID:9699963 | located in, IDA PMID:12933702; HDA (part of ascending aorta) PMID:20551380; HDA (part of saphenous vein) PMID:27068509; HDA (part of atrium auricular region; part of myocardium of atrium) PMID:27559042; 2 more
- SORD: located in, TAS PMID:6177277
- SORL1: located in, EXP PMID:11082041; IDA PMID:14764453; EXP PMID:15053742; EXP PMID:16393139; 2 more
- SOST: colocalizes with, HDA (part of ascending aorta) PMID:20551380 | is active in, IBA | located in, TAS; IEA
- SOSTDC1: is active in, IBA | located in, IDA PMID:15020244; IEA
- SPAG11B: located in, NAS PMID:10698202; IEA
- SPARC: located in, NAS PMID:14718574; HDA (part of saphenous vein) PMID:27068509; TAS; IEA
- SPARCL1: located in, HDA (part of colostrum) PMID:16502470; HDA (part of saphenous vein) PMID:27068509; IEA
- SPINK1: located in, EXP PMID:7142173; IEA
- SPINK5: is active in, IBA | located in, NAS PMID:10419450; IDA PMID:15680911; TAS; IEA
- SPINT1: located in, HDA (part of colostrum) PMID:16502470; TAS PMID:9045658; IEA
- SPINT2: located in, TAS PMID:9346890
- SPN: located in, IDA PMID:10899905
- SPOCK1: located in, IDA PMID:14511383
- SPOCK3: located in, IDA PMID:11751414
- SPON1: located in, HDA (part of ascending aorta) PMID:20551380
- SPP1: is active in, IBA | located in, IDA PMID:15516325; HDA (part of colostrum) PMID:16502470; EXP PMID:25326458; EXP PMID:36213313; 3 more

Identifier: GO:0005576
Synonyms: extracellular
Parent terms: is a cellular anatomical structure
Child terms with annotated genes: external encapsulating structure (575); hyaluranon cable (2); synaptic cleft (29); extracellular organelle (2280); mucus layer (6); blood microparticle (146); perivitelline space (1); perisynaptic space (1); extracellular protein-containing complex (153)
